response to other organism
Danio rerio, Gene Ontology annotations

Any process that results in a change in state or activity of a cell or an organism (in terms of movement, secretion, enzyme production, gene expression, etc.) as a result of a stimulus from another living organism.

Identifier: GO:0051707
Parent terms: is a response to external biotic stimulus; is a biological process involved in interspecies interaction between organisms
Child terms with annotated genes: response to protozoan (1); response to virus (132); response to bacterium (107); response to fungus (18); defense response to other organism (169)
Aspect: biological process
Evidence codes: IEA electronic annotation

Genes annotated directly: involved in, IEA (4):
fadd, ifit10, ifit11, ifit12

Further genes annotated to more specific terms (296):
acod1, adam15, aep1, agbl5, angptl4, asap1a, asap1b, atp6v0ca, batf, bpifcl, bspry, btr02, btr04, btr05, btr07, btr09, btr14, btr18, btr22, btr23, btr24, btr25, btr26, btr30, btr33,
c1ql4l, c3a.3, c6.1, c6.2, c9, caiap, caspa, caspb, cbln5, ccny, cd180, cd248a, cd248b, cd59a, cfb, cftr, cgasa, ch25h, chadla, chga, colec11, cpt1b, crp1, crp2, crp3,
crp5, crp7, cst14a.1, cst14b.1, cxcl11.8, cxcl8a, cxcl8b.1, cxcr2, cxcr3.2, cyb5r2, cybc1, cyp51a1, dapk1, ddx41, dgat1b, dhx15, dhx9, duox, ecsit, fbxo3, ftr01, ftr02, ftr03, ftr05, ftr06,
ftr07, ftr11, ftr12, ftr13, ftr14, ftr15, ftr16, ftr20, ftr22, ftr23, ftr24, ftr26, ftr27, ftr29, ftr30, ftr31, ftr33, ftr34, ftr35, ftr36, ftr37, ftr38, ftr41, ftr42, ftr51,
ftr55, ftr56, ftr57, ftr58, ftr59, ftr61, ftr64, ftr65, ftr66, ftr72, ftr73, ftr76, ftr80, ftr81, ftr84, ftr85, ftr87, ftr88, ftr91, ftr93, ftr94, ftr95, gbp3, gbp4, gpr84,
hamp, hip1, hist2h2l, hnf4a, ifit15, ifng1r, ifnphi1, ifnphi3, ifnu, il10, il11a, il12a, il17c, il17d, il1b, irak1, irak3, irak4, irf1b, irf7, ism1, jagn1a, jagn1b, kmo, ldlra,
lect2.1, lta, ly96, ly97.2, lygl2, map3k5, marco, mavs, meltf, mogat2, mpeg1.2, mpeg1.3, mpx, mst1ra, mst1rb, mtor, mxa, mxb, mxc, mxd, mxe, mxf, mxg, myd88, nap1l1,
nedd8, nfkbiaa, nitr13, nitr1b, nitr9, nkl.1, nkl.3, nlrb5, nlrc5, nlrp3l, nod1, nos1, npsn, nsdhl, ntrk1, optn, orc1, otud5a, otud6b, pank1a, pcna, pglyrp6, ppp1r11, prf1.5, prf1.7,
prmt2, psmb9a, ptpn6, ptx3a, ptx3b, pycard, rab14l, rbm47, rela, ripk3, rnasel3, rnaset2, rnf135, rnf185, rnf213a, rsad2, saa, samhd1a, septin15, septin6, septin7b, serinc5, shfl, shpk, shrprbck1r,
si:ch1073-75o15.3, si:ch211-114c12.5, si:ch211-175l6.2, si:ch211-180a12.2, si:ch211-216p19.6, si:ch211-247l8.10, si:ch211-66k16.27, si:ch73-236c18.8, si:ch73-236c18.9, si:ch73-364h19.2, si:dkey-183c6.9, si:dkey-18p12.4, si:dkey-219e21.2, si:dkey-219e21.4, si:dkey-22f5.9, si:dkey-29p10.4, si:dkey-46i9.6, siral1, sirt7, slc15a2, spi1b, src, stat1b, stat2, stat6,
sting1, tet1, tet3, tfa, tlr2, tlr21, tlr22, tlr4al, tlr4ba, tlr4bb, tlr8b, tlr9, tmsb, tnfb, tnfrsf1b, traf3ip2b, traf6, trim107, trim25l, trim33l, trim35-10, trim35-13, trim35-14, trim35-21, trim35-22,
trim35-23, trim35-25, trim35-33, trim35-34, trim35-4, trim35-40, trim35-44, trim35-45, trim54, trim62.1, trim65, trim8a, wfdc2, xpo1b, zdhhc1, zdhhc11, zgc:153759, zgc:153935, zgc:173581, znf365, zranb2
